Organism: Homo sapiens
Source: Harmonizome dataset GlyGen Glycosylated Proteins
Set type: glycan
Association: protein-ligand (chemical) associations curated from protein association studies
Measurement: association by literature curation

Genes (9):
- ACE2 (angiotensin converting enzyme 2)
- GNS (glucosamine (N-acetyl)-6-sulfatase)
- IGHA2 (immunoglobulin heavy constant alpha 2 (A2m marker))
- IGHM (immunoglobulin heavy constant mu)
- KCNU1 (potassium calcium-activated channel subfamily U member 1)
- KLK3 (kallikrein related peptidase 3)
- LAMP1 (lysosome associated membrane protein 1)
- NCKAP5 (NCK associated protein 5)
- PDIA2 (protein disulfide isomerase family A member 2)

Gene set: G09528DL
Link: https://glygen.org/glycan/G09528DL
